Organism: Drosophila melanogaster
Source: Alliance of Genome Resources curated wild-type expression

Genes expressed here (38):
- Ack (Activated Cdc42 kinase): (embryonic stage 15, immunohistochemistry) PMID:11997505; (embryonic stage 13, RNA in situ) PMID:11997505
- al (aristaless): (embryonic stage 14, RNA in situ); (embryonic stage 16, RNA in situ); 2 more
- apt (apontic): (embryonic stage 15, RNA in situ); (embryonic stage 16, RNA in situ); 2 more
- babos (babos): (embryonic stage 16, RNA in situ); (embryonic stage 13, RNA in situ); 2 more
- beat-IIa (beaten path IIa): (embryonic stage 15, RNA in situ); (embryonic stage 13, RNA in situ); 2 more
- CG1146 (uncharacterized protein): (embryonic stage 15, RNA in situ); (embryonic stage 14, RNA in situ); 2 more
- CG4199 (uncharacterized protein): (embryonic stage 13, RNA in situ); (embryonic stage 16, RNA in situ); 2 more
- Chc (Clathrin heavy chain): (embryonic stage 16, RNA in situ) PMID:19577664; (embryonic stage 16, immunohistochemistry) PMID:19577664
- comm2 (comm2): (embryonic stage 16, RNA in situ); (embryonic stage 13, RNA in situ); 2 more
- DAAM (Dishevelled Associated Activator of Morphogenesis): (embryonic stage 15, RNA in situ); (embryonic stage 13, RNA in situ); 2 more
- dlg1 (discs large 1): (embryonic stage 13, immunohistochemistry) PMID:11493541
- dpp (decapentaplegic): (embryonic stage 12, in situ reporter) PMID:12324940; (embryonic stage 12, in situ reporter) PMID:11509232; 10 more
- drm (drumstick): (embryonic stage 14, RNA in situ); (embryonic stage 16, RNA in situ); 2 more
- dysf (dysfusion): (embryonic stage 14, immunohistochemistry) PMID:12897136; (embryonic stage 14, RNA in situ) PMID:11404084; 6 more
- E(spl)mbeta-HLH (Enhancer of split mbeta, helix-loop-helix): (embryonic stage 16, RNA in situ); (embryonic stage 14, RNA in situ); 2 more
- ena (enabled): (embryonic stage, immunohistochemistry) PMID:11756472; (embryonic stage 14, immunohistochemistry) PMID:17507404; 2 more
- Fas3 (Fasciclin 3): (embryonic stage 16, immunohistochemistry) PMID:11532914; (embryonic stage 13, RNA in situ); 6 more
- Jra (Jun-related antigen): (embryonic stage 12, immunohistochemistry) PMID:11509232; (embryonic stage 14, immunohistochemistry) PMID:11509232; 2 more
- kay (kayak): (embryonic stage 10, RNA in situ) PMID:12701108; (embryonic stage 12, RNA in situ) PMID:12701108; 1 more
- kmr (kramer): (embryonic stage 14, RNA in situ); (embryonic stage 13, RNA in situ); 2 more
- loco (locomotion defects): (embryonic stage 14, RNA in situ); (embryonic stage 16, RNA in situ); 2 more
- mew (multiple edematous wings): (embryonic stage 13, RNA in situ); (embryonic stage 16, RNA in situ); 2 more
- Pkn (Protein kinase N): (embryonic stage 13, RNA in situ) PMID:10323867
- pros (prospero): (embryonic stage 14, RNA in situ); (embryonic stage 16, RNA in situ); 2 more
- puc (puckered): (embryonic stage 16, in situ reporter) PMID:11532914; (embryonic stage 14, in situ reporter) PMID:11532914; 6 more
- Pura (Puratrophin-1-like): (embryonic stage 16, RNA in situ); (embryonic stage 13, RNA in situ); 2 more
- Pvf2 (PDGF- and VEGF-related factor 2): (embryonic stage 16, RNA in situ); (embryonic stage 15, RNA in situ); 2 more
- Sarm (Sterile alpha and Armadillo motif): (embryonic stage 16, RNA in situ); (embryonic stage 13, RNA in situ); 2 more
- scaf (scarface): (embryonic stage 13, RNA in situ) PMID:20530545; (embryonic stage 13, RNA in situ); 14 more
- sick (sickie): (embryonic stage 13, RNA in situ); (embryonic stage 14, RNA in situ); 2 more
- sn (singed): (embryonic stage 13, RNA in situ); (embryonic stage 14, RNA in situ); 2 more
- trio (trio): (embryonic stage 15, RNA in situ) PMID:10798396; (embryonic stage 14, RNA in situ) PMID:10798396
- Unc-115a (Uncoordinated 115a): (embryonic stage 16, RNA in situ); (embryonic stage 15, RNA in situ); 2 more
- Unc-115b (Uncoordinated 115b): (embryonic stage 16, RNA in situ); (embryonic stage 15, RNA in situ); 2 more
- yellow-b (yellow-b): (embryonic stage 13, RNA in situ); (embryonic stage 16, RNA in situ); 2 more
- Zasp52 (Z band alternatively spliced PDZ-motif protein 52): (embryonic stage 11, RNA in situ) PMID:18166658
- zfh1 (Zn finger homeodomain 1): (embryonic stage 16, RNA in situ); (embryonic stage 15, RNA in situ); 2 more
- zip (zipper): (late extended germ band stage, immunohistochemistry) PMID:25267295; (embryonic stage 13, immunohistochemistry) PMID:11493541; 3 more

Further genes annotated to more specific terms (2):
- en (engrailed)
- ptc (patched)

Structure: embryonic leading edge cell
Cell at the leading edge of the dorsal epidermis during dorsal closure.
Identifier: FBbt:00005746
Parent terms: is a dorsal ectoderm derivative; is a epidermal cell; part of embryonic dorsal epidermis
Child terms with annotated genes: leading edge mixer cell (4)
